Organism: Drosophila melanogaster
Source: Alliance of Genome Resources disease annotations
Evidence codes: IEA electronic annotation

Associated genes (1):
- Fer3HCH (Ferritin 3 heavy chain homologue): implicated via orthology, IEA based on FTL (Hsa)

Disease: neurodegeneration with brain iron accumulation 3
A neurodegeneration with brain iron accumulation that has material basis in autosomal dominant inheritance of mutation in the FTL gene on chromosome 19q13.33.
Identifier: DOID:0110737
Synonyms: adult basal ganglia disease; basal ganglia disease, adult-onset; ferritin-related neurodegeneration; hereditary ferritinopathy; NBIA3; neuroferritinopathy
Parent terms: is a autosomal dominant disease; is a neurodegeneration with brain iron accumulation
